Organism: Homo sapiens
Source: Gene Ontology annotations
Aspect: biological process
Evidence codes: IDA direct assay; TAS traceable author statement

Genes annotated directly (3):
- SLC1A7 (solute carrier family 1 member 7): involved in, TAS PMID:9108121
- SLC13A3 (solute carrier family 13 member 3): involved in, IDA (has input N-acetyl-L-aspartic acid; has target start location external side of plasma membrane; has target end location cytoplasmic side of plasma membrane) PMID:10992006; TAS (has target start location external side of plasma membrane; has target end location cytoplasmic side of plasma membrane; occurs in astrocyte of the cerebral cortex; has input N-acetyl-L-aspartic acid) PMID:10992006
- SLC25A10 (solute carrier family 25 member 10): involved in, TAS PMID:9733776

Further genes annotated to more specific terms (66):
ABCC2, ABCC5, ALB, ARL6IP5, BEST1, FOLR1, FOLR2, FOLR3, GIPC1, GJA1, GRM2, KCNK1, KCNK2, LRP2, LRRC8A, LRRC8B, LRRC8C, LRRC8D, LRRC8E, NTSR1, PRAF2, SLC13A2, SLC13A5, SLC16A1, SLC17A6,
SLC17A7, SLC17A8, SLC19A1, SLC19A2, SLC1A1, SLC1A2, SLC1A3, SLC1A4, SLC1A5, SLC1A6, SLC22A6, SLC22A7, SLC25A1, SLC25A11, SLC25A12, SLC25A13, SLC25A18, SLC25A21, SLC25A22, SLC25A32, SLC26A1, SLC26A10P, SLC26A11, SLC26A2, SLC26A3,
SLC26A4, SLC26A5, SLC26A6, SLC26A7, SLC26A8, SLC26A9, SLC38A6, SLC3A1, SLC46A1, SLC7A11, SLC7A13, TTYH1, TTYH2, TTYH3, UCP2, VPS54

GO term: dicarboxylic acid transport
The directed movement of dicarboxylic acids into, out of or within a cell, or between cells, by means of some agent such as a transporter or pore.
Identifier: GO:0006835
Parent terms: is a carboxylic acid transport
Child terms with annotated genes: glutamate secretion (6); bilirubin transport (2); C4-dicarboxylate transport (26); alpha-ketoglutarate transport (7); folic acid transport (9); oxalate transport (11); L-glutamate import (25); methotrexate transport (2)
